Organism: Caenorhabditis elegans
Source: WormEnrichr library Human Diseases from WormBase 2018
Set type: genes linked to a human disease

Genes (9):
- glp-1 (glp-1/Notch intracellular domain)
- tsp-21 (Tetraspanin-21)
- let-7 (ncRNA)
- tsp-12 (Tetraspanin-12)
- cnt-1 (ANK_REP_REGION domain-containing protein;Arf-GAP with coiled-coil, ANK repeat and PH domain-containing protein 2;Truncated cnt-1)
- cdk-4 (Cyclin-dependent kinase 4 homolog)
- tsp-14 (Tetraspanin-14)
- let-60 (Ras protein let-60)
- ras-1 (R-RAS related)

Gene list: cancer(DOID:162)
